Organism: Homo sapiens
Source: Enrichr library lncHUB lncRNA Co-Expression
Set type: genes whose expression correlates most with the named gene across public RNA-seq samples
Resource: https://amp.pharm.mssm.edu/lnchub/

Genes (100):
- NKAIN1 (sodium/potassium transporting ATPase interacting 1)
- TADA2B (transcriptional adaptor 2B)
- NCBP2L (nuclear cap binding protein subunit 2 like)
- DNAJC12 (DnaJ heat shock protein family (Hsp40) member C12)
- GATA3 (GATA binding protein 3)
- FSIP1 (fibrous sheath interacting protein 1)
- DBNDD2 (dysbindin domain containing 2)
- RAB30 (RAB30, member RAS oncogene family)
- PRLR (prolactin receptor)
- TSPAN13 (tetraspanin 13)
- EFHD1 (EF-hand domain family member D1)
- EVL (Enah/Vasp-like)
- SPOPL (speckle type BTB/POZ protein like)
- RABEP1 (rabaptin, RAB GTPase binding effector protein 1)
- SYT9 (synaptotagmin 9)
- ESR1 (estrogen receptor 1)
- CT62 (cancer/testis associated 62)
- HDAC11 (histone deacetylase 11)
- SIDT1 (SID1 transmembrane family member 1)
- CEP15 (centrosomal protein 15)
- TMEM268 (transmembrane protein 268)
- LDLRAD3 (low density lipoprotein receptor class A domain containing 3)
- ZNF174 (zinc finger protein 174)
- ZNF552 (zinc finger protein 552)
- C1orf21 (chromosome 1 open reading frame 21)
- C5AR2 (complement C5a receptor 2)
- WDR31 (WD repeat domain 31)
- SYS1-DBNDD2 (SYS1-DBNDD2 readthrough (NMD candidate))
- COG7 (component of oligomeric golgi complex 7)
- BCDIN3D (BCDIN3 domain containing RNA methyltransferase)
- COG2 (component of oligomeric golgi complex 2)
- NHERF1 (NHERF family PDZ scaffold protein 1)
- DEGS2 (delta 4-desaturase, sphingolipid 2)
- TRPS1 (transcriptional repressor GATA binding 1)
- KCTD3 (potassium channel tetramerization domain containing 3)
- ROGDI (rogdi atypical leucine zipper)
- CLPSL2 (colipase like 2)
- CARNS1 (carnosine synthase 1)
- KCNJ3 (potassium inwardly rectifying channel subfamily J member 3)
- SUSD3 (sushi domain containing 3)
- AR (androgen receptor)
- SHTN1 (shootin 1)
- PKIB (cAMP-dependent protein kinase inhibitor beta)
- CNTN2 (contactin 2)
- RNF103 (ring finger protein 103)
- LDLRAD4 (low density lipoprotein receptor class A domain containing 4)
- PTPRT (protein tyrosine phosphatase receptor type T)
- SMIM14 (small integral membrane protein 14)
- PPM1J (protein phosphatase, Mg2+/Mn2+ dependent 1J)
- FAM120AOS (family with sequence similarity 120 member A opposite strand)
- MACIR (macrophage immunometabolism regulator)
- MINDY1 (MINDY lysine 48 deubiquitinase 1)
- CCDC125 (coiled-coil domain containing 125)
- SCUBE2 (signal peptide, CUB domain and EGF like domain containing 2)
- ZNF24 (zinc finger protein 24)
- SEC16A (SEC16 homolog A, endoplasmic reticulum export factor)
- MLPH (melanophilin)
- METTL25B (methyltransferase like 25B)
- TMEM254 (transmembrane protein 254)
- ELP2 (elongator acetyltransferase complex subunit 2)
- MAGED2 (MAGE family member D2)
- NVL (nuclear VCP like)
- CREB3L4 (cAMP responsive element binding protein 3 like 4)
- AGR3 (anterior gradient 3, protein disulphide isomerase family member)
- GFRA1 (GDNF family receptor alpha 1)
- ELAPOR1 (endosome-lysosome associated apoptosis and autophagy regulator 1)
- PREX1 (phosphatidylinositol-3,4,5-trisphosphate dependent Rac exchange factor 1)
- TMEM144 (transmembrane protein 144)
- KDM4B (lysine demethylase 4B)
- NAT1 (N-acetyltransferase 1)
- LMX1B (LIM homeobox transcription factor 1 beta)
- KIAA0040 (KIAA0040)
- TRIM3 (tripartite motif containing 3)
- GGPS1 (geranylgeranyl diphosphate synthase 1)
- APBB2 (amyloid beta precursor protein binding family B member 2)
- SLC7A2 (solute carrier family 7 member 2)
- BTRC (beta-transducin repeat containing E3 ubiquitin protein ligase)
- ADIPOR2 (adiponectin receptor 2)
- SH3BGRL (SH3 domain binding glutamate rich protein like)
- TTC39A (tetratricopeptide repeat domain 39A)
- KCNJ11 (potassium inwardly rectifying channel subfamily J member 11)
- COX6C (cytochrome c oxidase subunit 6C)
- SLC39A6 (solute carrier family 39 member 6)
- CERS2 (ceramide synthase 2)
- PBX1 (PBX homeobox 1)
- GASK1B (golgi associated kinase 1B)
- ZNF396 (zinc finger protein 396)
- RTN4RL1 (reticulon 4 receptor like 1)
- ARFIP2 (ARF interacting protein 2)
- XBP1 (X-box binding protein 1)
- RUNDC1 (RUN domain containing 1)
- KIF16B (kinesin family member 16B)
- TBC1D9 (TBC1 domain family member 9)
- RERG (RAS like estrogen regulated growth inhibitor)
- IRX5 (iroquois homeobox 5)
- TMEM25 (transmembrane protein 25)
- FOXA1 (forkhead box A1)
- AZGP1 (alpha-2-glycoprotein 1, zinc-binding)
- ELOVL5 (ELOVL fatty acid elongase 5)
- ATOSA (atos homolog A)

Gene list: LINC00940
